# DSTYK (dual serine/threonine and tyrosine protein kinase)

Organism: Homo sapiens
Source: KEA3, HIPPIE library
Content: binding partners from HIPPIE

Interacting proteins (32):
ARHGAP25 ATP5PB B3GNT3 BSG CCL22 CD79B CDH13 CDK13 CLTC CTDSP1 DCAF15 DCTN1 DEF8 DKKL1 FRMD1 GRPR HSPE1 IKBKE IL1R2 LAMP3 LSM12 MAD2L1 MIF MTPN P2RX2
PSMB1 RAB14 RAB2B RAB5C SLAMF1 TRIM25 UBE2K
